# DBX2 (developing brain homeobox 2)

Organism: Homo sapiens
Source: ChEA3 tissue library, upper GI
Content: genes co-expressed with the factor in samples of this tissue

Co-expressed genes (300):
SMR3A TRBV4-3 IGKV1OR2-2 RP11-927P21.11 NKX2-6 SCGB1D1 TRBV6-2 IGHV3OR16-6 TRAV29DV5 AC112220.2 DUX4L7 TRBV21-1 TRAV25 IGLV3-32 TRBJ1-1 IGHV3-25 IGHV3-65 IGKV2OR22-3 PPP1R10P1 TEX44 TRBV6-1 MAGEA3 RP11-553L6.3 TRIM51BP AC009491.2
RP11-340M11.1 RP11-271K11.6 OPN1MW3 IGLC6 TRAJ19 IGLC4 RP11-432M8.13 TRAV1-1 RP11-568A7.1 UGT1A12P XXBAC-BPGBPG34I8.1 AL591704.7 RP11-136B18.1 RP11-790I12.6 GH1 TRDV1 RP1-20N2.7 PUDPP1 TRBV10-3 H1-7 DBIP2 RP3-431P23.2 VHLL TRAJ1 NUTF2P5
AC007908.1 NKAIN1P1 RP11-583F24.7 CTD-2545G14.2 IGKV2-26 RP11-408E5.6 USP9YP2 TRBV18 OR1A1 IGHJ6 OR4D8P OR2T2 TRAV35 CTBP2P3 AC016717.1 RAC1P6 RP5-1168A5.1 TRAV2 OR1E1 TOMM22P2 VN1R79P TRBJ1-6 RP11-566K19.11 AC009892.5 RP11-536C10.19
RP11-72M10.2 OR2G6 CTD-3187F8.6 RPL26P20 IFNL4P1 OR51S1 RP11-616M22.9 RP11-331O9.2 RP11-813B8.1 RP11-65E10.1 FAM166AP9 DNM1P49 TRBV24OR9-2 FGF7P1 RP11-118N24.2 CDX4 HSFY1P1 RP11-432M8.3 AL121657.4 RP11-72J9.1 LCE6A OR8B3 CASP3P1 RXFP3 APOOP2
RP11-93O14.1 IGHV7-34-1 CPXCR1 PRAMEF28P RP1-63P18.2 CH17-60O17.6 GRAMD4P4 MTATP6P31 PTP4A1P5 REXO1L6P RP11-492M19.3 MTND1P26 OR7E39P RP11-210L7.1 CTD-2183H9.7 SLC9A3P3 DEFB107A RP5-937E21.1 OR6P1 TRAJ4 CTB-60E11.12 RARRES2P9 RP11-46D6.5 OR51A1P FAM90A8
RP11-679I18.4 OR10D4P TRBV4-2 OR6D1P NUS1P4 GXYLT1P1 IGKV1-32 MAS1LP2 RP4-813F11.3 CYCSP43 SOCS2P2 RP11-676B18.2 RP11-811O14.1 AP000889.2 OR56B3P OR4A50P RP11-710N8.3 OTX2P1 RPL35AP12 TRBV5-1 RP11-707M1.7 IFNA22P RP11-489M13.3 AC009969.1 AP000351.1
RP11-408E5.8 TP53TG3HP ZNF123P AP1S2P1 PRAMEF22 CYCSP46 RP11-432M8.19 AC114755.5 HIGD1AP2 OR7A3P OR5D15P OR56A3 MTATP6P30 GFRA4 RP11-1081L13.5 KRTAP10-3 AC002523.1 DNAAF11P1 DEFB117 RP11-163O19.3 ST6GALNAC2P1 RP11-193H5.9 RP11-536C10.10 RP11-655M14.4 GYG1P2
OR2J1 RP11-472F21.1 LCE2C FECHP1 RP11-59O2.1 LL22NC03-23C6.15 NANOGP3 RP5-865E18.2 TRBV5-7 GS1-115M3.4 MEMO1P5 RP11-361F19.1 OR5D2P RP11-575M4.1 RP4-801G22.3 GIMD1 DNM1P30 AC005178.1 GS1-304P7.2 RP4-614C10.5 TMCC1P1 RP13-77O11.12 RP11-402P6.5 RP11-421N10.1 KRTAP19-8
RP11-635O16.1 PGBD4P6 AC005042.3 RP11-46I8.4 BNIP3P31 AC011225.1 IZUMO1R OR4K3 OR5BP1P RP11-215I16.1 IGLVIV-53 NDUFS5P4 NPAP1P7 RP11-157E21.2 RP11-432M8.16 YWHAEP2 ZNF114P1 OR4D9 CTD-2014N11.3 SLC25A47P1 CHCHD3P2 RPL23AP68 C1QL1P1 RP11-8L8.1 SDCBP2P1
CCNG1P1 COX6CP5 CYP46A4P RPL12P5 OR4L1 AC009237.4 TRBV5-5 OR1L8 TRBV12-5 MTND4P18 OR4N5 PPBPP1 OR1L4 LGALS13 MPC1L AC079395.1 GU182352.4 IGKV2D-14 MTCYBP15 MTND1P17 PRAMEF35P RP1-273P12.1 CDY1 MTCO2P4 TRAJ5
KRTAP29-1 IFNA14 MTND1P28 RP11-126O22.7 RP11-393N4.1 RP5-1121H13.1 LCE4A EEF1A1P37 GS1-388B5.5 RP11-713P14.1 IQCF6 STMN1P2 RP11-371E8.2 CTD-2557P19.4 MTND1P30 BPIFB3 RP11-822E23.5 CD8B2 MTND3P16 RP11-107P7.1 SEPHS1P7 VN1R4 OR7D4 CLUHP2 RPSAP35
AC009784.4 AC010492.4 AC103563.5 ARAFP3 CH17-223I5.1 CT47A6 DUSP21 H2BC2P IGHVII-15-1 IGHVII-43-1D IGHVIII-13-1 KIR3DP1 KRTAP22-2 MTND4LP11 OR10AF1P OR4A13P OR4C15 SNRPGP16 TRBV21OR9-2 TSPY12P IMP3P2 RPS14P7 OR9Q2 SEMG2 OR10N1P
